low-affinity phosphate transmembrane transporter activity
Candida albicans SC5314, Gene Ontology annotations

Enables the transfer of phosphate from one side of a membrane to the other. In low-affinity transport the transporter is able to bind the solute only if it is present at very high concentrations.

Identifier: GO:0009673
Synonyms: low affinity phosphate transmembrane transporter activity
Parent terms: is a phosphate transmembrane transporter activity
Aspect: molecular function
Evidence codes: IGI genetic interaction

Genes annotated directly (2):
- FGR2 (Fgr2p): enables, IGI PMID:39137212
- PHO87 (SPX domain-containing inorganic phosphate transporter): enables, IGI PMID:39137212
